Disease: Semantic dementia
Species: Homo sapiens
Database: Orphanet rare diseases and associated genes
Description: Semantic dementia (SD) is a form of frontotemporal dementia (FTD), characterized by the progressive, amodal and profound loss of semantic knowledge (combination of visual associative agnosia, anomia, surface dyslexia or dysgraphia and disrupted comprehension of word meaning) and behavioral abnormalities, attributable to the degeneration of the anterior temporal lobes.
Identifier: ORPHA:100069
Parent terms: is a Frontotemporal dementia; is a Primary progressive aphasia

Associated genes (7):
- C9orf72 (C9orf72-SMCR8 complex subunit): major susceptibility factor, (not yet assessed) PMID:23597030
- CHMP2B (charged multivesicular body protein 2B): major susceptibility factor, PMID:23597030
- GRN (granulin precursor): major susceptibility factor, PMID:23597030
- MAPT (microtubule associated protein tau): major susceptibility factor, PMID:23597030
- PSEN1 (presenilin 1): disease-causing germline mutation(s), PMID:11094121
- TMEM106B (transmembrane protein 106B): major susceptibility factor, PMID:27543298 PMID:21614538
- TREM2 (triggering receptor expressed on myeloid cells 2): major susceptibility factor, PMID:24139279 PMID:25042114
